GO term: positive regulation of acrosome reaction
Species: Homo sapiens
Database: Gene Ontology annotations
Description: Any process that activates or increases the frequency, rate or extent of the acrosome reaction.
Identifier: GO:2000344
Parent terms: is a regulation of acrosome reaction; is a positive regulation of reproductive process
Regulates: positively regulates acrosome reaction
Aspect: biological process
Evidence codes: IBA biological aspect of ancestor; IDA direct assay; IEA electronic annotation; IMP mutant phenotype; ISS sequence or structural similarity

Genes annotated directly (10):
- PRSS37 (serine protease 37): involved in, IMP PMID:27649891; IBA
- ZP4 (zona pellucida glycoprotein 4): involved in, IDA PMID:18667750; IDA PMID:20394732
- PLA2G10 (phospholipase A2 group X): involved in, ISS; IEA
- PLCB1 (phospholipase C beta 1): involved in, ISS; IEA
- IQCF1 (IQ motif containing F1): involved in, ISS; IBA; IEA
- FAM170B (family with sequence similarity 170 member B): involved in, ISS
- GLRA1 (glycine receptor alpha 1): involved in, IMP PMID:11751269
- ZP3 (zona pellucida glycoprotein 3): involved in, IDA PMID:11751269; IDA PMID:18667750; IDA PMID:20394732; IBA
- CCDC87 (coiled-coil domain containing 87): involved in, ISS (occurs in sperm); IEA
- CACNA1H (calcium voltage-gated channel subunit alpha1 H): involved in, IMP PMID:20394732
